Organism: Homo sapiens
Source: Harmonizome dataset DGIdb Drug Targets 2026
Set type: drug
Association: protein-drug associations by data aggregation and curation
Measurement: association by data aggregation

Genes (32):
PMS2, MSH6, MLH1, TBXT, EDIL3, SEMA5A, MDM4, ARID1A, HLA-DRA, CD274, PBRM1, STK11, IL7, PDCD1, CDK12, MDM2, BRAF, PTEN, KRAS, ALK, SLCO1B1, ATM, GABRP, G6PD, FGFR3,
NRAS, SMAD3, EGFR, ERBB2, IDH1, TP53, PIK3CA

Gene list: NIVOLUMAB
Link: https://dgidb.org/results?searchType=drug&searchTerms=NIVOLUMAB
